increased ubiquitin-specific protease activity
Schizosaccharomyces pombe, PomBase single-locus phenotype annotations

A molecular function phenotype in which the observed rate of ubiquitin-specific protease activity is increased.

Identifier: FYPO:0005113
Parent terms: is a increased catalytic activity; is a abnormal ubiquitin-specific protease activity

Genes whose perturbation gives this phenotype (1):
- sfp47 (SH3 domain-containing protein): sfp47delta (deletion, Enzyme assay data) PMID:20838651
